microRNA set: UAGAUUC
Species: Sus scrofa
Database: miEAA, miRBase Seed family mature

microRNAs (1):
- ssc-miR-376a-5p
